Compound: Kinome_2645
Species: Homo sapiens
Database: DSigDB
Evidence: kinase inhibitor profiling, Roche panel

Targets (1):
- AURKB (aurora kinase B): Ki 10.0 nM
